# foregut morphogenesis (GO:0007440)

Organism: Drosophila melanogaster
Source: FlyEnrichr library GO Biological Process GeneRIF Predicted zscore
Set type: genes predicted for the term from their co-expression with genes already linked to it

Genes (108):
- 18w (18 wheeler)
- ab (abrupt)
- Ance (Angiotensin converting enzyme)
- ato (atonal)
- B-H1 (BarH1)
- B-H2 (BarH2)
- beta-Spec (beta Spectrin)
- bou (boudin)
- bowl (brother of odd with entrails limited)
- br (broad)
- Cad96Ca (Cadherin 96Ca)
- Cad99C (Cadherin 99C)
- CBP (sarcoplasmic calcium-binding protein)
- chn (charlatan)
- ci (cubitus interruptus)
- Cirl (Calcium-independent receptor for alpha-latrotoxin)
- crb (crumbs)
- dac (dachshund)
- Dad (Daughters against dpp)
- dally (division abnormally delayed)
- Dfd (Deformed)
- Dlish (Dachs ligand with SH3s)
- Dll (Distal-less)
- dlp (dally-like)
- dpp (decapentaplegic)
- drl (derailed)
- ds (dachsous)
- E(spl)m8-HLH (Enhancer of split m8, helix-loop-helix)
- ec (echinus)
- ed (echinoid)
- Egfr (Epidermal growth factor receptor)
- emc (extra macrochaetae)
- en (engrailed)
- esn (espinas)
- ewg (erect wing)
- eya (eyes absent)
- eyg (eyegone)
- Fas3 (Fasciclin 3)
- fj (four-jointed)
- fng (fringe)
- ft (fat)
- fw (furrowed)
- fz2 (frizzled 2)
- gl (glass)
- Gli (Gliotactin)
- gogo (golden goal)
- grh (grainy head)
- gukh (GUK-holder)
- hbs (hibris)
- heph (hephaestus)
- hh (hedgehog)
- Hsp27 (Heat shock protein 27)
- hth (homothorax)
- ihog (interference hedgehog)
- Inx2 (Innexin 2)
- Inx3 (Innexin 3)
- jing (jing)
- kkv (krotzkopf verkehrt)
- knk (knickkopf)
- lbl (ladybird late)
- mid (midline)
- mirr (mirror)
- modSP (modular serine protease)
- N (Notch)
- Ncc69 (sodium chloride cotransporter 69)
- Nep2 (Neprilysin 2)
- nkd (naked cuticle)
- noc (no ocelli)
- Nrg (Neuroglian)
- Nrx-IV (Neurexin IV)
- numb (numb)
- ogre (optic ganglion reduced)
- pk (prickle)
- PKD (Protein Kinase D)
- Pkn (Protein kinase N)
- PlexB (Plexin B)
- Psi (P-element somatic inhibitor)
- Ptp10D (Protein tyrosine phosphatase 10D)
- pyd (polychaetoid)
- qsm (quasimodo)
- repo (reversed polarity)
- rols (rolling pebbles)
- rst (roughest)
- salr (spalt-related)
- sano (serrano)
- sas (stranded at second)
- sdk (sidekick)
- Sema2b (Semaphorin 2b)
- shf (shifted)
- shg (shotgun)
- sick (sickie)
- sinu (sinuous)
- sn (singed)
- so (sine oculis)
- stan (starry night)
- TBPH (TAR DNA-binding protein-43 homolog)
- TfAP-2 (Transcription factor AP-2)
- ths (thisbe)
- tkv (thickveins)
- tnc (tenectin)
- Tnks (tankyrase)
- Toll-7 (Toll-7)
- trn (tartan)
- uif (uninflatable)
- vari (varicose)
- wg (wingless)
- wit (wishful thinking)
- wnd (wallenda)
